MP:0005419 decreased circulating serum albumin level
Mus musculus, Enrichr library MGI Mammalian Phenotype 2017

Set type: genes associated with a phenotype

Genes (80):
Abca6 Ada Adpgk Aff3 Agr2 Akap9 Alb Ap1m2 Ap2a2 Ap4m1 Apip Arhgdia Arpc1b Atn1 Atp8b2 B2m Boc Bpnt1 Cand2 Cd2ap Col4a5 Commd9 Comt Cpap Cyb561
Cyb5d1 Dact3 Dbn1 Dclk1 Ehmt1 Elk4 Elof1 Emc10 Entpd5 Entpd6 Esco1 Esrp2 Fcgrt Fgf23 Galnt1 Galnt18 Gatm Gps1 Hlx Hpse2 Inhbc Jak1 Kif21b Klf7 Lamb2
Ltbp1 Nfkbil1 Oat Peli1 Pex3 Plvap Rcc2 Relb Rhpn1 Rnf10 Rrm2b Rsad1 Rspo1 Scube3 Sdc4 Sema3f Sez6l Sgsm1 Slc38a10 Sptbn1 St18 Tbc1d2b Tff1 Tgm6 Tram2
Ubr1 Wee1 Wwox Zmynd8 Zscan10
